# memory

Organism: Drosophila melanogaster
Source: Gene Ontology annotations
Aspect: biological process
Evidence codes: IDA direct assay; IEA electronic annotation; IGI genetic interaction; IMP mutant phenotype; TAS traceable author statement

The activities involved in the mental information processing system that receives (registers), modifies, stores, and retrieves informational stimuli. The main stages involved in the formation and retrieval of memory are encoding (processing of received information by acquisition), storage (building a permanent record of received information as a result of consolidation) and retrieval (calling back the stored information and use it in a suitable way to execute a given task).

Genes annotated directly (29):
- Adf1 (Adh transcription factor 1): involved in, IMP PMID:10939338
- amn (amnesiac): involved in, IMP PMID:10970024; IMP PMID:16325586; IMP PMID:16890528
- aPKC (atypical protein kinase C): involved in, IMP PMID:11914720
- aru (arouser): involved in, IDA PMID:21818402
- brp (bruchpilot): involved in, IMP PMID:36095217
- CaMKII (Calcium/calmodulin-dependent protein kinase II): involved in, IEA
- CRMP (Collapsin Response Mediator Protein): involved in, IMP PMID:22649077
- dnc (dunce): involved in, IMP PMID:10970024
- Dop1R1 (Dopamine 1-like receptor 1): involved in, IMP PMID:17634358; IMP PMID:18674913
- drl (derailed): involved in, IMP PMID:12488817
- Gba1a (Glucocerebrosidase 1a): involved in, IGI with Gba1b PMID:27019408
- Gba1b (Glucocerebrosidase 1b): involved in, IGI with Gba1a PMID:27019408
- HDAC4 (Histone deacetylase 4): involved in, IMP PMID:24349558
- mil (milkah): involved in, IMP PMID:24736732
- mir-980 (mir-980 stem loop): acts upstream of negative effect, IMP PMID:26876166
- nemy (no extended memory): involved in, IMP PMID:10970024; IMP PMID:12149133; IMP PMID:19064935
- Phm (Peptidylglycine-alpha-hydroxylating monooxygenase): involved in, IMP PMID:19064935
- Rac1 (Rac1): involved in, IMP PMID:20178749; IGI with Rgk1 PMID:28416593; IMP PMID:28416593
- Rbfox1 (RNA-binding Fox protein 1): involved in, IMP PMID:26876166
- rut (rutabaga): involved in, IMP PMID:10970024; IMP PMID:14627633; IMP PMID:14657498
- scb (scab): involved in, TAS PMID:11703918
- scrib (scribble): involved in, IMP PMID:27263975
- shi (shibire): involved in, IMP PMID:14627633; IMP PMID:16325586; IMP PMID:16890528
- sick (sickie): involved in, IMP PMID:36095217
- SLC22A (SLC22A family member): involved in, IMP PMID:27146270
- ss (spineless): involved in, IMP PMID:24736732
- Syn (Synapsin): involved in, IMP PMID:15255973
- Tbh (Tyramine beta hydroxylase): involved in, IMP PMID:14627633
- w (white): involved in, IMP PMID:18385379

Further genes annotated to more specific terms (98):
- 2mit (2mit)
- 5-HT1A (5-hydroxytryptamine (serotonin) receptor 1A)
- Ank2 (Ankyrin 2)
- Appl (beta amyloid protein precursor-like)
- arm (armadillo)
- armi (armitage)
- arr (arrow)
- ATP6AP2 (ATPase H+ transporting accessory protein 2)
- Atx2 (Ataxin-2)
- be (ben)
- bs (blistered)
- bsk (basket)
- CanA1 (Calcineurin A1)
- CASK (CASK)
- CenG1A (Centaurin gamma 1A)
- cer (crammer)
- CG10375 (uncharacterized protein)
- CG1910 (uncharacterized protein)
- CG4612 (uncharacterized protein)
- CG5541 (uncharacterized protein)
- cher (cheerio)
- CrebB (Cyclic-AMP response element binding protein B)
- dbr (debra)
- Ddc (Dopa decarboxylase)
- dikar (dikar)
- dome (domeless)
- Dop2R (Dopamine 2-like receptor)
- drk (downstream of receptor kinase)
- Dysb (Dysbindin)
- eas (easily shocked)
- ebo (ellipsoid body open)
- EcR (Ecdysone receptor)
- Elp1 (Elongator complex protein 1)
- Elp3 (Elongator complex protein 3)
- fabp (fatty acid binding protein)
- Fas2 (Fasciclin 2)
- Fmr1 (Fragile X messenger ribonucleoprotein 1)
- for (foraging)
- G9a (G9a)
- Gclm (Glutamate-cysteine ligase modifier subunit)
- Gld2 (GLD2 poly(A) polymerase)
- gry (gryzun)
- hiw (highwire)
- Hn (Henna)
- hop (hopscotch)
- Inx6 (Innexin 6)
- Inx7 (Innexin 7)
- kis (kismet)
- klg (klingon)
- kra (krasavietz)
- MCU (Mitochondrial calcium uniporter)
- meng (meng-po)
- mGluR (metabotropic Glutamate Receptor)
- MICU1 (Mitochondrial calcium uptake 1)
- mir-276a (mir-276a stem loop)
- mld (molting defective)
- Mob2 (Mob2)
- mol (moladietz)
- mura (murashka)
- N (Notch)
- neur (neuralized)
- Nf1 (Neurofibromin 1)
- Nipped-B (Nipped-B)
- Nmdar1 (NMDA receptor 1)
- Nmdar2 (NMDA receptor 2)
- Nsun2 (NOP2-Sun domain family, member 2)
- orb2 (orb2)
- osk (oskar)
- per (period)
- Pink1 (PTEN-induced putative kinase 1)
- Pka-C1 (Protein kinase, cAMP-dependent, catalytic subunit 1)
- Pkc98E (Protein C kinase 98E)
- Psn (Presenilin)
- pst (pastrel)
- Ptp10D (Protein tyrosine phosphatase 10D)
- pum (pumilio)
- pxb (pxb)
- rg (rugose)
- Rgk1 (Rad, Gem/Kir family member 1)
- rsh (radish)
- Scamp (scamp)
- Socs36E (Suppressor of cytokine signaling at 36E)
- spoon (spoonbill)
- sra (sarah)
- Src64B (Src oncogene at 64B)
- Stat92E (Signal-transducer and activator of transcription protein at 92E)
- stau (staufen)
- Su(H) (Suppressor of Hairless)
- svr (silver)
- teq (Tequila)
- Tob (Transducer of ERBB2)
- Tomosyn (tomosyn)
- Ube3a (Ubiquitin protein ligase E3A)
- uex (unextended)
- upd1 (unpaired 1)
- vsg (visgun)
- wg (wingless)
- wnd (wallenda)

Identifier: GO:0007613
Parent terms: is a learning or memory
Child terms with annotated genes: short-term memory (28); anesthesia-resistant memory (13); long-term memory (79); medium-term memory (18)
